Set: catalytic activity, acting on a tRNA
Species: Homo sapiens
Database: Harmonizome dataset GO Molecular Function Annotations 2023
Link: http://amigo.geneontology.org/amigo/term/GO:0140101
Set type: molecular function
Association: gene-molecular function associations from curated gene annotations
Measurement: association by literature curation

Genes (40):
AARS1, AARS2, ALKBH1, ANKZF1, BCDIN3D, DTWD1, DTWD2, DUS1L, DUS2, DUS3L, DUS4L, ELAC1, ELAC2, ETF1, FTO, FTSJ1, GATB, GATC, LCMT2, MRPL58, MTFMT, NT5C3A, OSGEP, PTRH1, PTRH2,
PUS10, QRSL1, QTRT1, QTRT2, TARS2, THG1L, TRDMT1, TRIT1, TRMT13, TRMT9B, TRNT1, TRPT1, TYW2, TYW3, TYW5
